# somitomeric trunk muscle development

Organism: Xenopus laevis
Source: Gene Ontology annotations
Aspect: biological process
Evidence codes: IMP mutant phenotype

The process whose specific outcome is the progression of the somitomeric trunk muscle over time, from its formation to the mature structure. The somitomeric trunk muscle is derived from somitomeric mesoderm. The muscle begins its development with the differentiation of the muscle cells and ends with the mature muscle. An example of this process is found in Mus musculus.

Genes annotated directly (1):
- mespa.L (mesoderm posterior homolog A L homeolog): acts upstream of or within, IMP PMID:18261720

Identifier: GO:0002075
Parent terms: is a skeletal muscle organ development
